# MYOZ1

Organism: Homo sapiens
Source: Harmonizome dataset Pathway Commons Protein-Protein Interactions
Set type: interacting protein
Association: protein-protein associations from low-throughput or high-throughput protein-protein interaction data
Measurement: association by data aggregation

myozenin 1. The protein encoded by this gene is primarily expressed in the skeletal muscle, and belongs to the myozenin family. Members of this family function as calcineurin-interacting proteins that help tether calcineurin to the sarcomere of cardiac and skeletal muscle. They play an important role in modulation of calcineurin signaling. [provided by RefSeq, Apr 2012] (NCBI Entrez Gene Database, 58529)

Genes (15):
- ACTN1 (actinin alpha 1)
- SMURF2 (SMAD specific E3 ubiquitin protein ligase 2)
- TRIM63 (tripartite motif containing 63)
- PNKP (polynucleotide kinase 3'-phosphatase)
- PRKAA2 (protein kinase AMP-activated catalytic subunit alpha 2)
- MAGEA11 (MAGE family member A11)
- ACTN2 (actinin alpha 2)
- UBC (ubiquitin C)
- LDB3 (LIM domain binding 3)
- APP (amyloid beta precursor protein)
- TCAP (titin-cap)
- COPS5 (COP9 signalosome subunit 5)
- ACTN4 (actinin alpha 4)
- FLNC (filamin C)
- PPP3CA (protein phosphatase 3 catalytic subunit alpha)

Link: http://www.ncbi.nlm.nih.gov/gene/58529
